GO term: 1-phosphatidylinositol-4-phosphate 5-kinase activity
Species: Dictyostelium discoideum
Database: Gene Ontology annotations
Description: Catalysis of the reaction: a 1-phosphatidyl-1D-myo-inositol 4-phosphate + ATP = a 1-phosphatidyl-1D-myo-inositol 4,5-bisphosphate + ADP + H+.
Identifier: GO:0016308
Synonyms: PIP5K
Parent terms: is a phosphatidylinositol kinase activity
Aspect: molecular function
Evidence codes: IBA biological aspect of ancestor; IDA direct assay; IEA electronic annotation

Genes annotated directly (1):
- DDB_G0267588 (hypothetical protein): enables, IDA PMID:24485835; IBA; IEA

Genes annotated directly: enables, IBA (7):
- DDB_G0286115 (phosphatidylinositol-4-phosphate 5-kinase family protein)
- DDB_G0274067 (phosphatidylinositol-4-phosphate 5-kinase family protein)
- DDB_G0272638 (phosphatidylinositol-4-phosphate 5-kinase family protein)
- DDB_G0292190 (hypothetical protein)
- rpkA (G-protein-coupled receptor family protein)
- DDB_G0280377 (hypothetical protein)
- PIPkinA (ankyrin repeat-containing protein)
